Set: cell-movement
Species: Homo sapiens
Database: Harmonizome dataset Phosphosite Textmining Biological Term Annotations
Set type: biological term
Association: protein-biological term associations by occurrence of biological term in abstracts of publications describing phosphosite on protein
Measurement: association by text-mining

Genes (363):
TRADD, RBM17, RPS6KB1, MAPK1, ESR1, NDEL1, PRKCD, DISC1, CFL1, CETN2, HDAC4, RIN1, CAMK2D, HCLS1, IRAK1, MAPK7, DAPK3, PDE4D, ROCK2, MAP2K1, FOXO3, LIMK2, WASF2, AMOTL2, BAD,
STK24, YAP1, PAK2, CSF1R, ITGB2, CD4, PECAM1, CSNK1E, DPYSL2, MAPK14, CORO1C, MYL9, PALLD, OSTF1, ERBB2, EZR, BMX, CHEK2, GIT1, RABEP1, DLG1, SH3GL1, PRKCA, CBL, PAK3,
PKD1, CAV1, TRIP6, HMGB1, MRTFA, CDH2, MMP14, ARHGAP22, PRKCZ, CDH1, ITGA3, SH2B3, WASF3, ENOX2, MAPK8, TAGLN2, SWAP70, LGALS3, CORO1A, MYO5A, VCL, LRRK1, SDC4, FOS, CCDC88A,
ARHGAP5, DAB2, SERPINF1, MSN, PDZK1, TNFRSF1A, SPN, TNNI3, FES, CAMK2A, PTPRA, RAF1, RPS6KA1, ITGB5, RHOA, SMAD3, CCR5, EPHA2, PIP5K1C, IGF1R, GAP43, SH2D3C, OXSR1, NFKBIA, STAT1,
EGFR, DNM1L, MAPKAPK2, BCR, RALGAPA2, TEK, INCENP, DOK2, TIAM1, KARS1, OCLN, ELAVL1, CUX1, FOSL1, DRD4, EFHD2, RB1, NRP1, ITGB3, PLAU, RPTOR, SRC, ARHGAP24, AQP9, PRL,
PSRC1, DGKA, MYO6, LIMK1, MARCKSL1, H3-3B, DBNL, KRT8, EPHB1, SMAD2, KDR, ARHGEF7, MLXIPL, CDCP1, PPP2CA, POU3F2, G6PD, ACTN4, SHC1, DCX, RRAS, MAP3K11, WNK1, MAPK3, CRK,
NR3C2, DAB1, LAT, PRKD1, ZWINT, PXN, PLCG1, BAIAP2L1, DNM2, L1CAM, NCOA3, CDK1, ITGB4, HDAC6, DIXDC1, GSK3B, GORASP1, RHOT1, ARHGEF2, CD44, CDH5, PARD6A, PRKAA2, NREP, AQP4,
CA9, EPHA3, TUBA1C, PLD2, KRT18, PDGFRB, JAK2, RET, DAPP1, GIT2, GFAP, PIK3R1, ADD1, RDX, ACAP1, BRCA1, WAS, MYBPC3, PTEN, PLSCR1, GRK2, NF2, CNTROB, MYH9, CSPG4,
MARCKS, H2AX, STK4, PAK1, IGF2BP1, STMN1, ASAP3, SLC3A2, ITGB1, ENG, SSH1, H3C1, PFN1, CDK4, DOCK7, PLXNB1, LCK, TACC3, STAR, LIMA1, CRKL, IRAK4, FLNA, KCNJ1, ERBB3,
CREB1, VIM, COP1, STMN2, VASP, CDK5, RELA, GRB7, STAT3, CRYAB, DRD2, TRIP10, CALD1, PHB1, STAT5A, MID1, SNAI1, CDC42, MAPK9, PAK4, PLN, PDC, INSR, GRIN1, GAB1,
PTPN11, PTK2B, CTTN, DCD, SIRT2, TGM2, DIAPH1, EEF2, SH2B1, NOS3, DOCK1, ARPC1B, PTK2, NEUROG2, FOXO1, KIF11, USP4, TP53, STAT6, PVR, CACNA1C, HSPB1, CDKN1B, TLN1, MPZ,
FLT4, VIL1, PREX1, EEF2K, GCSAM, FSCN1, HDAC7, SPRY4, GSK3A, IRS1, FYB1, AKT1, MTOR, PRKAA1, BAIAP2, ITGA4, LAMTOR5, NDE1, RACK1, FGD1, CASP8, KLC2, CXCR4, SPRY2, LMTK1,
HDAC5, DOK1, SSH2, CAPN2, ICAM3, MACF1, FHOD1, MYL12B, BCAR1, PEAK1, PTPN12, CTNNB1, TPGS1, SLC2A4, WASL, AGAP2, ABI1, HDAC9, AQP5, RALB, GAB2, PTPRJ, EIF4EBP1, ESPL1, LASP1,
SPHK2, ARAP3, RPS6, CORO1B, KLC1, TSC2, PIK3R2, GJA1, MST1R, PGAP3, ILK, ENAH, ACTN1, SP1, PARVA, PPP1R1B, CHRM4, DTL, PARD3, SIK1, PPP1R12A, CLASP2, DYNC1I2, FYN, NTRK1,
DDR1, FLT1, JUN, STK39, MET, ACACA, IFI16, KIT, ICAM1, PAM, HAS2, LRATD1, NUMB
